thyroid hormone signaling pathway
Rattus norvegicus, Rat Genome Database Pathway Ontology annotations

Thyroid hormone (TH) signaling pathway plays important roles in glucose and lipid metabolism. The TH receptors are nuclear receptors that once activated act as transcription factors. Low levels of TH stimulate the release of thyrotropin-releasing hormone (TRH) from the hypothalamus, in turn stimulating the secretion of thyroid-stimulating hormone (TSH) from the pituitary whose signaling then triggers TH production. TRH, TSH and TH signaling pathways are part of the hypothalamic-pituitary-thyroid (HPT) axis for which TH itself provides a negative regulatory loop.

Identifier: PW:0000501
Synonyms: TH signaling pathway
Parent terms: is a signaling pathway pertinent to the brain and nervous system; is a tyrosine-based hormone signaling pathway
Evidence codes: IDA direct assay

Genes annotated directly (1):
- Ncoa6 (nuclear receptor coactivator 6): IDA PMID:10866662
